Gene set: TG(14:1(9Z)/20:1(11Z)/18:4(6Z,9Z,12Z,15Z))
Species: Homo sapiens
Database: Harmonizome dataset HMDB Metabolites of Enzymes
Link: http://www.hmdb.ca/metabolites/HMDB47994
Set type: metabolite
Association: protein-metabolite associations by manual literature curation
Measurement: association by literature curation

Genes (34):
- APOC3 (apolipoprotein C3)
- CPT1B (carnitine palmitoyltransferase 1B)
- PLB1 (phospholipase B1)
- DGAT2 (diacylglycerol O-acyltransferase 2)
- APOA4 (apolipoprotein A4)
- MOGAT2 (monoacylglycerol O-acyltransferase 2)
- LPL (lipoprotein lipase)
- PNPLA3 (patatin like domain 3, 1-acylglycerol-3-phosphate O-acyltransferase)
- APOB (apolipoprotein B)
- MOGAT3 (monoacylglycerol O-acyltransferase 3)
- MGLL (monoglyceride lipase)
- P4HB (prolyl 4-hydroxylase subunit beta)
- CES1 (carboxylesterase 1)
- DGAT1 (diacylglycerol O-acyltransferase 1)
- CPT2 (carnitine palmitoyltransferase 2)
- PNLIP (pancreatic lipase)
- MOGAT1 (monoacylglycerol O-acyltransferase 1)
- PNLIPRP2 (pancreatic lipase related protein 2 (gene/pseudogene))
- PNPLA4 (patatin like domain 4, phospholipase and triacylglycerol lipase)
- LIPE (lipase E, hormone sensitive type)
- LIPC (lipase C, hepatic type)
- CETP (cholesteryl ester transfer protein)
- SLC27A1 (solute carrier family 27 member 1)
- APOE (apolipoprotein E)
- CEL (carboxyl ester lipase)
- MTTP (microsomal triglyceride transfer protein)
- APOA1 (apolipoprotein A1)
- PNLIPRP1 (pancreatic lipase related protein 1)
- LIPG (lipase G, endothelial type)
- CD36 (CD36 molecule (CD36 blood group))
- LIPA (lipase A, lysosomal acid type)
- LIPF (lipase F, gastric type)
- CPT1A (carnitine palmitoyltransferase 1A)
- APOA5 (apolipoprotein A5)
